Organism: Mus musculus
Source: miEAA, miRTarBase mature

microRNAs (1):
- mmu-miR-30a-5p

microRNA set: Ak1
